Organism: Homo sapiens
Source: Harmonizome dataset Reactome Pathways
Set type: pathway
Association: protein-pathway associations from curated pathways
Measurement: association by literature curation

Genes (38):
LMNA, TJP2, FNTA, OCLN, LMNB1, BCAP31, DSP, CASP8, STK26, CASP7, PTK2, GAS2, SPTAN1, DBNL, ADD1, ACIN1, PRKCQ, DSG2, CLSPN, TJP1, PLEC, APC, MAPT, DSG1, CASP3,
VIM, STK24, SATB1, CASP6, DSG3, PKP1, PRKCD, CDH1, ROCK1, CTNNB1, GSN, BMX, BIRC2

Gene set: Apoptotic cleavage of cellular proteins
Link: http://www.reactome.org/PathwayBrowser/#/R-HSA-111465
